Organism: Homo sapiens
Source: Enrichr library BioPlex 2017
Set type: proteins that physically interact with the named protein or belong to its complex
Resource: http://bioplex.hms.harvard.edu/

Genes (11):
- NFYA (nuclear transcription factor Y subunit alpha)
- OTUB1 (OTU deubiquitinase, ubiquitin aldehyde binding 1)
- SPRY2 (sprouty RTK signaling antagonist 2)
- UBB (ubiquitin B)
- RNF10 (ring finger protein 10)
- FSD1 (fibronectin type III and SPRY domain containing 1)
- NKD2 (NKD inhibitor of Wnt signaling pathway 2)
- RNF25 (ring finger protein 25)
- RNF114 (ring finger protein 114)
- THAP8 (THAP domain containing 8)
- ACOX1 (acyl-CoA oxidase 1)

Set: UBE2D2
